MP_ABNORMAL_CIRCULATING_ADRENALINE_LEVEL
Mus musculus, MSigDB 2026.2.Mm, Mammalian Phenotype Ontology

aberrant concentration in the blood of a catecholamine hormone that stimulates the adrenergic receptors and that causes systemic vasoconstriction and gastrointestinal relaxation, stimulates the heart, and dilates bronchi and cerebral vessels

Exact source: MP:0005660

Members (21):
Acvrl1 Adcyap1 Arrdc3 Bmal1 C2cd5 Cacna1c Chga Crh Dbh Egln3 Fto Mc2r Npas2 Nppa Nr3c1 Pomc Rims2 Slc6a2 Vav2 Vav3 Vgf
